# Polo-like kinase mediated events

Organism: Homo sapiens
Source: miEAA, miRPathDB Reactome mature

microRNAs (14):
hsa-miR-6729-5p, hsa-miR-429, hsa-miR-194-5p, hsa-miR-5007-5p, hsa-miR-23b-3p, hsa-miR-6891-5p, hsa-miR-3173-3p, hsa-miR-92a-1-5p, hsa-miR-193b-3p, hsa-miR-1179, hsa-miR-4649-5p, hsa-miR-138-5p, hsa-miR-5693, hsa-miR-3120-3p
